# Remnants of the hyaloid vascular system

Organism: Homo sapiens
Source: Human Phenotype Ontology gene annotations

Persistence of the hyaloid artery, which is the embryonic artery that runs from the optic disc to the posterior lens capsule may persist; the site of attachment may form an opacity. The hyaloid artery is a branch of the ophthalmic artery, and usually regresses completely before birth. This features results from a failure of regression of the hyaloid vessel, which supplies the primary vitreous during embryogenesis and normally regresses in the third trimester of pregnancy, leading to a particular form of posterior cataract.

Genes with this phenotype in their diseases (14):
- NF2 (NF2, moesin-ezrin-radixin like (MERLIN) tumor suppressor): Full NF2-related schwannomatosis (ORPHA:637, very rare)
- ATOH7 (atonal bHLH transcription factor 7): persistent hyperplastic primary vitreous, autosomal recessive (OMIM:221900); Persistent hyperplastic primary vitreous (ORPHA:91495, obligate)
- FZD4 (frizzled class receptor 4): Persistent hyperplastic primary vitreous (ORPHA:91495, obligate)
- ZSWIM6 (zinc finger SWIM-type containing 6): acromelic frontonasal dysostosis (OMIM:603671, 1/3)
- COL11A1 (collagen type XI alpha 1 chain): Stickler syndrome type 2 (OMIM:604841, 1/1)
- NDP (norrin cystine knot growth factor NDP): Persistent hyperplastic primary vitreous (ORPHA:91495, obligate); Norrie disease (ORPHA:649, frequent)
- LAMB2 (laminin subunit beta 2): Pierson syndrome (ORPHA:2670, occasional); Pierson syndrome (OMIM:609049, 3/4)
- CRPPA (CDP-L-ribitol pyrophosphorylase A): muscular dystrophy-dystroglycanopathy (congenital with brain and eye anomalies), type A, 7 (OMIM:614643, 1/6)
- SMC5 (structural maintenance of chromosomes 5): Atelis syndrome 2 (OMIM:620185, 2/4)
- PAX6 (paired box 6): bilateral optic nerve hypoplasia (OMIM:165550, 2/8); Microphthalmia/Coloboma 12 (OMIM:120200)
- LRP5 (LDL receptor related protein 5): osteoporosis-pseudoglioma syndrome (OMIM:259770, 3/4)
- PRR12 (proline rich 12): neuroocular syndrome 1 (OMIM:619539, 1/5)
- SIX3 (SIX homeobox 3): holoprosencephaly 2 (OMIM:157170, 1/4)
- BCOR (BCL6 corepressor): microphthalmia, syndromic 2 (OMIM:300166)

Identifier: HP:0007968
Synonyms: Congenital retinal septum; Persistent fetal vasculature; Persistent foetal vasculature; Persistent hyperplasia of primary vitreous; Persistent hyperplastic primary vitreous; Persistent hypertrophic primary vitreous
Parent terms: is a Abnormal vitreous humor morphology
Child terms with annotated genes: Glial remnants anterior to the optic disc (3); Hyaloid vascular remnant and retrolental mass (3)
